VGLL4 (Homo sapiens): relations recorded in MSigDB transcription factor motif sets

VGLL4 has its expression controlled by FOXO4; HMGA1; IRF1; IRF2; IRF8; LEF1; MAZ; NFIL3; POU1F1; SPI1; SREBF1; TCF3; ZEB1.